Factor: SNAPC5 (small nuclear RNA activating complex polypeptide 5)
Species: Homo sapiens
Database: ChIP-Atlas target genes
Method: ChIP-seq peaks within 1 kb of the transcription start site, averaged over public experiments; at most 1,000 genes are listed

Genes ranked by mean peak score (45):
- MED16 (mediator complex subunit 16)
- WDR74 (WD repeat domain 74)
- TMEM259 (transmembrane protein 259)
- TTI2 (TELO2 interacting protein 2)
- GSTA4 (glutathione S-transferase alpha 4)
- SIRT4 (sirtuin 4)
- CCDC107 (coiled-coil domain containing 107)
- POLDIP3 (DNA polymerase delta interacting protein 3)
- C12orf57 (chromosome 12 open reading frame 57)
- PARP2 (poly(ADP-ribose) polymerase 2)
- DNAJB4 (DnaJ heat shock protein family (Hsp40) member B4)
- ALDH8A1 (aldehyde dehydrogenase 8 family member A1)
- ADARB1 (adenosine deaminase RNA specific B1)
- MTRNR2L2 (MT-RNR2 like 2 (pseudogene))
- OPLAH (5-oxoprolinase, ATP-hydrolysing)
- ELL (elongation factor for RNA polymerase II)
- CCDC80 (coiled-coil domain containing 80)
- MTRNR2L8 (MT-RNR2 like 8 (pseudogene))
- CYP4F11 (cytochrome P450 family 4 subfamily F member 11)
- GPANK1 (G-patch domain and ankyrin repeats 1)
- CSNK2B (casein kinase 2 beta)
- SAV1 (salvador family WW domain containing protein 1)
- USP17L5 (ubiquitin specific peptidase 17 like family member 5)
- USP17L30 (ubiquitin specific peptidase 17 like family member 30)
- USP17L29 (ubiquitin specific peptidase 17 like family member 29)
- USP17L28 (ubiquitin specific peptidase 17 like family member 28)
- USP17L27 (ubiquitin specific peptidase 17 like family member 27)
- USP17L26 (ubiquitin specific peptidase 17 like family member 26)
- USP17L25 (ubiquitin specific peptidase 17 like family member 25)
- USP17L24 (ubiquitin specific peptidase 17 like family member 24)
- HBD (hemoglobin subunit delta)
- HBB (hemoglobin subunit beta)
- ZNF326 (zinc finger protein 326)
- THRB (thyroid hormone receptor beta)
- TRMT112 (tRNA methyltransferase activator subunit 11-2)
- PRDX5 (peroxiredoxin 5)
- GAGE2C (G antigen 2C)
- GAGE2B (G antigen 2B)
- GAGE2A (G antigen 2A)
- GET4 (guided entry of tail-anchored proteins factor 4)
- LRCH4 (leucine rich repeats and calponin homology domain containing 4)
- FBXO24 (F-box protein 24)
- AKT2 (AKT serine/threonine kinase 2)
- WASHC2C (WASH complex subunit 2C)
- AP5Z1 (adaptor related protein complex 5 subunit zeta 1)
